# SPI1 (Spi-1 proto-oncogene) (part 11 of 12)

Organism: Homo sapiens
Source: UniBind robust binding sites
Method: ChIP-seq peaks with a well-placed motif match, within 1000 bases of a transcription start site; from most of the collection's experiments

Genes with a site, most supported first, continued:
SULT1C2, LIMS1-AS1, NPHP1, MTLN, AC108463.2, MIR4771-2, RN7SL297P, SLC30A6P1, AC093675.2, ENSG00000231747, LOC124907871, IL37, IL36RN, ENSG00000234174, PAX8, DPP10, DPP10-AS1, ENSG00000236255, LINC01956, TFCP2L1, RNU6-675P, AC012508.1, AC012508.2, MYO7B, AMMECR1L,
AC012306.2, RPL21P34, HS6ST1, ENSG00000227653, MTND2P22, ENSG00000224352, MIR4784, ENSG00000230992, GPR39, MIR3679, RNA5SP104, MIR128-1, ENSG00000232915, LINC02631, ENSG00000229104, LINC01853, MTND5P24, QTMAN-AS1, ENSG00000232606, ENSG00000287115, ENSG00000268580, AC096666.1, AC079163.2, ENSG00000234119, ENSG00000289474,
ENSG00000231079, KCNJ3, CCDC148, MIR6888, LINC02478, AC009487.1, AC009487.3, MTNAP1P1, ENSG00000230918, LOC101929532, RNU6-627P, SNORA70F, ENSG00000224331, RNA5SP111, SCN3A, ENSG00000236107, ENSG00000225182, MIR4774, CERS6-AS1, ABCB11, BBS5, ENSG00000251569, PHOSPHO2, CFAP210, AC007405.4,
RPS15P4, ENSG00000289413, LOC105373742, RAPGEF4-AS1, ENSG00000280414, ENSG00000279884, HOXD11, HOXD4, AC092162.2, ENSG00000279205, AC074286.1, ENSG00000237655, ENSG00000227241, RNU5E-9P, PJVK, AC010680.1, RPL27AP3, PPP1R1C, ENSG00000213120, ZSWIM2, AC067945.2, MYO1B, ENSG00000274845, ANKRD44-AS1, BOLL,
PLCL1, RN7SL717P, RNU6-31P, RNU6-312P, ENSG00000226658, NDUFB3, HYCC2, ENSG00000224672, AC007272.1, ENSG00000289698, MTCO2P16, ENSG00000241790, TMEM237, AC007279.2, RN7SL40P, RN7SL670P, RAPH1, RN7SKP260, AC010731.2, AC008269.2, AC007879.1, AC007879.2, AC096772.1, MIR4775, AC083900.1,
CRYGD, ENSG00000228380, H3P9, ENSG00000229127, AC093865.1, SPAG16, ENSG00000196096, AC092844.1, AC012668.2, ENSG00000288791, ENSG00000279348, AC012513.1, LINC01280, IGFBP5, ENSG00000223874, LOC105373876, TNS1-AS1, ENSG00000291236, RUFY4, AC021016.2, CATIP-AS2, MIR26B, CDK5R2, ENSG00000236445, MIR375,
CFAP65-AS1, SPEG, INHA, OBSL1, AC019211.1, AC093843.2, PAX3, CCDC140, AP1S3, ENSG00000289265, COL4A3, SCYGR3, ENSG00000229172, RPL17P14, ENSG00000231534, ENSG00000279964, LOC112268431, RNU6-451P, ENSG00000283202, C2orf72, PSMD1, B3GNT7, AC017104.3, ENSG00000283312, LINC00471,
NMUR1, NPPC, AC019130.1, ECEL1P2, ECEL1, PRSS56, UGT1A6, AC114812.2, ENSG00000248114, AC005538.1, AC122134.1, ARL4C, SH3BP4, AC114814.1, ENSG00000231546, DRC11, RNU6-1333P, ERFE, HES6, ENSG00000274346, ENSG00000286307, HDAC4, NDUFA10, AC124861.1, GPC1,
RNPEPL1, AC093585.1, AC005104.1, FARP2, ENSG00000224232, MIR3133, DEFB132, AL034548.1, ANGPT4, TMEM74B, ENSG00000232528, RPL19P1, TMEM239, ENSG00000241690, C20orf141, OXT, UBOX5-AS1, LOC124904983, TCEAL9P1, SPEF1, MIR103A2, MIR103B2, AL031670.1, RNF24, AL139350.1,
RPS21P7, AL121890.4, ENSG00000233578, CRLS1, MCM8-AS1, ENSG00000228482, LAMP5-AS1, LOC128706666, ENSG00000271397, PGAM3P, BTBD3-AS1, SEL1L2, AL121584.1, AL121892.1, DSTN, OVOL2, RPL21P3, RNU6ATAC34P, SLC24A3, ENSG00000287430, SLC24A3-AS1, ENSG00000226875, LOC105372558, ENSG00000258197, LINC00656,
NAPB, AL110503.1, ENSG00000225069, ENSG00000274414, AL121772.3, ENSG00000227379, ZNF337, REM1, RNU6-384P, AL110115.2, LOC101929698, EFCAB8, MIR644A, ENSG00000181741, AL109923.1, GGT7, GDF5, MIR1289-1, SPAG4, AL035420.3, MYL9, MTCL2, ENSG00000235044, LINC00489, AL359555.2,
LBP, AL391095.1, LINC01734, ENSG00000229976, RNU2-52P, RPL23AP81, ENSG00000272407, ENSG00000235088, CHD6, ENSG00000288843, IFT52, Z98752.4, GTSF1L, FITM2, AL117382.2, ENSG00000168746, PKIG, ADA, KCNK15, AL118522.1, ENSG00000289172, SDC4, WFDC10B, MIR3617, ZSWIM1,
SLC12A5, AL031687.1, ENSG00000215452, SLC2A10, ENSG00000289895, RNU6-563P, SNORD12B, KCNB1, GLYR1P1, PEDS1, RN7SL636P, ENSG00000231715, RN7SL672P, PARD6B, KCNG1, MIR3194, ATP9A, ENSG00000235166, MC3R, ENSG00000228601, ENSG00000237000, BMP7, LOC112268270, ENSG00000231005, SPO11,
VAPB, APCDD1L, APCDD1L-DT, AL132655.1, PHACTR3, RNU7-141P, ENSG00000228340, ENSG00000276627, RPL17P48, LOC105372705, HRH3, AL354836.1, ENSG00000275437, LOC105372710, AL450469.1, AL357033.1, ENSG00000277496, ENSG00000223669, COL9A3, TCFL5, BHLHE23, ENSG00000272259, BIRC7, LOC100130587, PPDPF,
SLC2A4RG, ENSG00000279610, AL355803.1, LKAAEAR1, PCMTD2, ENSG00000286155, ENSG00000286146, ENSG00000275945, ENSG00000276556, FRG2MP, ENSG00000277572, RAD23BP3, CXADR, NCAM2, AP000235.1, LINC00515, JAM2, AP001595.2, AP001596.2, AJ006995.1, LINC00161, AF129075.1, AF124730.1, LINC00189, ENSG00000174680,
ENSG00000230323, ENSG00000252045, LOC101928107, ENSG00000234008, CBR1, ENSG00000289001, LOC105369306, AP000692.1, AP000696.3, HLCS-AS1, RIPPLY3, AP001429.1, ENSG00000289538, KCNJ6, DSCR4, DSCR8, AP001434.1, ENSG00000231123, METTL21AP1, GET1, PCP4, AF064866.1, ENSG00000184012, TMPRSS3, AP001625.2,
AP001626.1, AP001046.1, LINC01679, CFAP410, AP001062.2, ENSG00000230061, LRRC3, LRRC3-DT, MTND5P1, IMMTP1, TSPEAR, AL844908.1, SSR4P1, COL18A1, ENSG00000273796, ENSG00000288885, AL133492.1, PCBP3, AP001476.2, MCM3AP-AS1, AP001469.3, ENSG00000283023, DUXAP8, ENSG00000283535, MIR3198-1,
ENSG00000093100, MICAL3, DGCR5, ENSG00000237347, RN7SL168P, AC000068.3, ENSG00000281548, AC000067.1, SEPTIN5, SEPT5-GP1BB, GNB1L, RTL10, ENSG00000289960, ZDHHC8, RTN4R, DGCR6L, AC007663.3, SCARF2, RNY1P9, SMPD4P1, SLC9A3P2, BCRP2, MIR301B, MIR130B, TOP3B,
IGLVI-68, IGLVIV-65, ENSG00000225741, ENSG00000253126, IGLV1-50, ASH2LP3, ENSG00000230821, ZNF280B, IGLV2-33, ENSG00000211674, IGLJ7, IGLC7, RAB36, ENSG00000234928, IGLL1, ENSG00000275609, SLC2A11, AP000350.5, AP000355.1, Z99916.1, ENSG00000271138, AL022329.3, ENSG00000226912, MIAT, ENSG00000278404,
ENSG00000227838, MN1, ZNRF3-AS1, AC003681.1, ENSG00000230137, RPL13AP26, AL096701.3, ENSG00000233733, RPS26P59, ENSG00000227813, Z83839.2, ENSG00000274170, BPIFC, Z73495.1, LINC01640, Z82173.1, HMGXB4, TOM1, AL008635.1, HMOX1, NDUFA9P1, APOL4, AL022313.2, FOXRED2, CACNG2,
ENSG00000234688, CIMIP4, ENSG00000235237, LOC100506271, MIR6820, SOX10, BAIAP2L2, TMEM184B, ENSG00000229598, AL021707.8, NPTXR, APOBEC3G, ENSG00000225720, LOC101927202, SNORD83A, RPL7P52, MRTFA-AS1, MCHR1, XRCC6, ENSG00000184068, SHISA8, PHETA2, SNORD13P1, SERHL, SHISAL1,
RTL6, NUP50-DT, UPK3A, TTC38, GTSE1, GTSE1-DT, LINC01644, Z82202.1, ENSG00000213279, ENSG00000226954, LOC105377205, ALG12, CRELD2, IL17REL, AL034546.1, ENSG00000273137, MIOX, KLHDC7B, SYCE3, CPT1B, RABL2B, AC090044.1, GRM7-AS3, AC077690.1, AC023481.1,
RNU4ATAC17P, ENSG00000227110, CAMK1, ENSG00000229217, SLC6A1, HRH1, AC022001.2, TAMM41, ENSG00000224263, ENSG00000288952, AC034198.2, LINC02022, ENSG00000223398, HDAC11, HDAC11-AS1, FGD5P1, RNA5SP124, GRIP2, ENSG00000235629, COL6A4P1, CAPN7, MIR4270, AC090946.1, ENSG00000270739, AC090948.1,
AC090948.2, AC132807.1, ENSG00000287069, ENSG00000289130, ENSG00000238225, NEK10, AC099535.2, RNU1-96P, ENSG00000272282, THRAP3P1, RPL21P137, RPSAP11, KRT18P15, MIR548AY, RPL23AP43, CCR4, FBXL2, LOC124909362, AC123023.2, ENSG00000289420, NBPF21P, RN7SKP227, RNU6ATAC4P, ENSG00000224858, ITGA9,
ENSG00000288972, RNU6-235P, XYLB, RPL18AP7, SNORA62, AC099332.1, RN7SKP58, KLHL40, HHATL, HHATL-AS1, HIGD1A, ENSG00000280571, AC006055.1, CLEC3B, SLC6A20, LTF, ALS2CL, TMIE, PRSS43P, MIR1226, VPS26BP1, ENSG00000228638, RN7SL321P, IP6K2, IMPDH2,
AC137630.3, AMT, DAG1, RBM5-AS1, LOC101928965, AC096920.1, RAD54L2, ABHD14A-ACY1, ABHD14A, MIRLET7G, WDR82, DNAH1, STAB1, MIR3938, AC097358.2, PXK, ACOX2, FAM3D-AS1, CFAP20DC-AS1, AC126121.2, ENSG00000240097, MIR548BB, RPL14P2, RNU6-139P, CADPS,
C3orf49, LINC02040, ILF2P1, RPL17P17, MIR3136, AC105265.3, AC112219.1, PPP4R2, FAM86DP, LINC02018, RPL23AP49, RPS12P6, ENSG00000242828, LINC03214, APOOP2, STX19, LOC124909397, AC110491.1, ARL6, AC026100.1, ENSG00000250562, AC021660.4, ENSG00000244153, ENSG00000239445, AC107029.2,
ENSG00000243495, AC020651.2, ENSG00000244652, FCF1P3, ENSG00000242759, AC063944.3, LINC01990, LINC00635, TRAT1, DPPA4, AC117430.1, NECTIN3, ENSG00000242242, ZBED2, CD200, CD200R1P1, ENSG00000288079, RPS10P4, ZDHHC23, AC128687.2, MIR568, ZBTB20-AS3, LOC124909412, LINC03051, ENSG00000243276,
TEX55, UPK1B, ENSG00000288667, FBXO40, HNRNPA1P23, ENSG00000275348, AC112503.2, ITGB5, MIR5092, YTHDF3P1, FAM86JP, LINC02614, AC092903.2, KLF15, ZXDC, CHST13, RNA5SP138, NUP210P1, PRR20G, MIR6825, MCM2, KBTBD12, DNAJB8, ENSG00000244300, ENSG00000242992,
ENSG00000290242, ENSG00000279507, EFCC1, ENSG00000289351, MARK2P19, RHO, H1-8, LOC124906284, VPS51P10, ENSG00000214301, C3orf36, RYK, ENSG00000240006, ENSG00000241438, HMGN1P10, STAG1, DZIP1L, ESYT3, CEP70, RPL23AP40, EEF1A1P25, LOC124906339, RBP1, TRIM42, RPL31P21,
ENSG00000249540, GRK7, RNU6-425P, ENSG00000243620, AC092979.1, TM4SF18, ENSG00000243822, TM4SF4, LINC01214, ENSG00000271711, SIAH2, ENSG00000289005, SETP11, GPR87, MIR5186, ENSG00000242561, ENSG00000241810, AC104472.1, ENSG00000289409, AC104411.1, KRT18P34, AC092944.3, C3orf80, IL12A-AS1, ARL14,
LOC124900554, EEF1GP4, SLITRK3, AC026353.1, HMGN2P26, AC092954.1, AC092954.2, ENSG00000241383, AC078795.1, LRRC31, GPR160, AC073288.1, AC073288.2, SLC7A14-AS1, AC026316.3, ENSG00000235943, ENSG00000287899, ENSG00000236686, LINC02068, ENSG00000226779, AC008180.2, LINC01014, ENSG00000275163, KCNMB3, ENSG00000241946,
RN7SL229P, FXR1, SOX2, ENSG00000289435, ENSG00000251730, MAP6D1, HTR3C, ENSG00000233576, ABCF3, MIR1224, PSMD2, SNORD66, ENSG00000289500, LINC01840, EHHADH-AS1, TMEM41A, TMEM41A-DT, RPL34P10, IGF2BP2-AS1, ETV5-AS1, ENSG00000283390, HRGP1, MCF2L2P1, ENSG00000289971, RTP1,
MASP1, LOC101929130, ENSG00000289331, AC022498.1, ENSG00000224563, ENSG00000236182, PYDC2, OPA1-AS1, ENSG00000232874, HES1, ENSG00000214145, RNU6-1101P, AC046143.2, FAM43A, AC090505.2, RPL24P6, RN7SL73P, ENSG00000224769, ZDHHC19, SLC51A, ENSG00000225770, ENSG00000290054, RNU4-89P, LOC105374308, AC128709.3,
ENSG00000250238, ENSG00000251535, TMEM271, CPLX1, FGFR3, LETM1, SLC75A1, ENSG00000248840, LRPAP1, FAM86EP, ENSG00000253917, WFS1, PPP2R2C, ENSG00000282742, CFAP184-OT1, MIR4274, AFAP1, RNA5SP152, LOC100422639, AC025539.1, ENSG00000242209, AC007126.1, ENSG00000288951, AC006296.3, C1QTNF7,
C1QTNF7-AS1, FGFBP1, TAPT1, TAPT1-AS1, SNORA75B, ENSG00000250611, ENSG00000250243, SOD3, LINC02357, STIM2, AC097480.1, AC016687.2, DTHD1, AL136537.1, LINC01259, ENSG00000251635, AC079921.2, AC108471.3, CHRNA9, ENSG00000289761, RN7SL691P, ENSG00000250863, ENSG00000248320, ENSG00000249936, COX7B2,
SGCB, LOC100419861, AC110792.3, AC098868.1, KDR, NMU, AC110611.1, ENSG00000200741, AC068620.2, ENSG00000288567, EXOC5P1, LOC100422188, ENSG00000248122, UGT2B17, MUC7, AMBN, RNU6-891P, RNA5SP163, CXCL2, ENSG00000289241, PARM1, ENSG00000260265, AC025244.2, SDAD1, CXCL9,
FAM47E-STBD1, LOC124900891, ENSG00000249278, SOWAHB, ENSG00000249072, PRKG2, ENSG00000248543, ENSG00000284516, ENSG00000289480, ENSG00000250325, TMEM150C, ENSG00000270842, RMP24P1, ENSG00000249262, DSPP, DMP1, NAP1L5, SNCA-AS1, AC105445.1, ENSG00000249764, ENSG00000279913, ENSG00000250403, MIR8066, TACR3, ENSG00000252136,
GIMD1, AC096564.2, RN7SL55P, ENSG00000289096, ENSG00000251312, LOC105377366, TUBB8P3, RPL23AP94, MIR302C, MIR302D, MIR367, MIR302A, AC106864.1, ANK2-AS1, AC104779.1, TRAM1L1, ENSG00000223605, AC092661.1, NDST3, USP53, ENSG00000178636, ARLN, PDE5A, ENSG00000225665, CCNA2,
ANKRD50, ENSG00000289869, RPL21P53, ENSG00000251195, PABPC4L, ENSG00000241411, PCDH18, ENSG00000280352, LOC101927414, AC093766.1, LOC105377451, ENSG00000250698, MAML3, INPP4B, ENSG00000248924, FREM3, AC093864.1, LINC01095, REELD1, MIR7849, SLC10A7, AC092435.1, ENSG00000249004, RFPL4AP4, RNU6-1230P,
ENSG00000183432, RNA5SP168, ENSG00000248571, FHDC1, ENSG00000287642, RN7SL419P, RNF175, DCHS2, LOC105377503, PDGFC, GLRB, GRIA2, GASK1B, NUDT19P5, LOC101928007, ENSG00000249367, SPMIP2, FSTL5, LOC133332, LOC100288073, ENSG00000270960, TRIM61, LOC391713, LOC100420385, RNU6-1336P,
AC080188.1, RPL6P12, NEK1, LOC402192, LINC01612, ENSG00000251061, LINC02268, ENSG00000289179, ENSG00000248249, NEIL3, AC103879.1, TEMN3-AS1, AC079766.1, AC074194.1, ENSG00000250726, ENSG00000254233, ENSG00000249679, COPS3P1, DUX4L8, AC021087.4, LOC100310782, NKD2, SLC12A7, SLC6A18, AC112176.1,
LOC124901165, IRX1, AC026719.1, ADAMTS16, ADAMTS16-DT, SRD5A1, ENSG00000285689, MTRR, FASTKD3, SEMA5A, SNHG18, AC091838.1, ENSG00000271980, LINC02213, ENSG00000251196, ENSG00000278865, RNU6-429P, ENSG00000288967, DNAH5-AS1, MARCHF11, ENSG00000201715, LINC02218, TAF11L3, ENSG00000248693, UBE2V1P12,
AC010445.1, AC091893.2, RNU6-738P, PURPL, ENSG00000289601, MIR4279, ZFR, LOC124900637, LINC02160, NADK2, RANBP3L, AC026741.1, KRT18P31, CPLANE1, CPLANE1-AS1, RNU7-75P, RNU6-1190P, EGFLAM, LIFR, LIFR-AS1, MIR3650, ENSG00000250048, ENSG00000289540, PTGER4, PLCXD3,
AC034222.2, ENSG00000248873, TUBAP14, ENSG00000261604, ENSG00000188850, ISL1, ISL1-DT, AC008966.2, FST, ENSG00000240535, AC034238.3, AC034238.2, MIR5687, PLPP1, DDX4, ENSG00000251368, AC034245.1, AC008937.1, ENSG00000250961, RAB3C, AC008852.1, NDUFB4P2, LINC03152, ENSG00000249579, SHISAL2B,
SREK1IP1, LOC124900212, ENSG00000250313, RPL21P55, ENSG00000253801, AC093248.1, ENSG00000276309, ENSG00000253536, MCCC2, MAP1B, ENSG00000285804, MIR4803, ENSG00000249743, ENSG00000247993, FOXD1, ENSG00000289639, ENSG00000251078, SV2C, ENSG00000248127, ENSG00000250348, CRHBP, AC108482.2, RPS3AP20, LOC124901013, ENSG00000250258,
THBS4-AS1, ACOT12, RN7SL378P, AC026782.1, RPL5P16, RNU6-620P, MIR4280HG, RNA5SP187, ENSG00000289008, MIR3660, LDHBP3, ENSG00000287180, ENSG00000249353, POU5F2, AC108102.1, MTCYBP35, MTND6P3, SPATA9, MIR583, AC122697.1, ENSG00000250162, MIR548P, TMEM232, ENSG00000248966, CAMK4,
EPB41L4A-DT, MCC, AC008549.2, SEMA6A, LOC124900192, SEPTIN7P10, HSD17B4, ENSG00000248853, SNX24, AC025465.2, AC025465.1, AC113398.2, AC116362.2, RNU6-752P, MEGF10-DT, AC010424.3, SLC27A6, ADAMTS19, ENSG00000249421, RPL11P2, FNIP1, ENSG00000273217, ENSG00000279584, ACSL6-AS1, P4HA2,
MIR3936, SLC22A5, ENSG00000197536, ENSG00000283782, IL5, ENSG00000230612, KIF3A, AC004775.1, RNA5SP192, LEAP2, ATP6V0E1P1, ENSG00000279691, RPL6P15, ENSG00000288758, ENSG00000250244, RPS13P6, ENSG00000250564, RNU6-1311P, MTND4P12, MTND5P11, ENSG00000263963, PITX1, PITX1-AS1, EPIST, AC026691.1,
DCANP1, NEUROG1, PKD2L2, ENSG00000250159, RNA5SP195, RNU5B-4P, ECSCR, ENSG00000279686, ENSG00000286403, H3P25, AC008667.1, PSD2, ENSG00000250692, NRG2, APBB3, SLC35A4, MIR6831, ENSG00000283602, PCDHAC1, ENSG00000288892, AC244517.4, PCDHGA1, PCDHGB3, PCDHGA11, PCDHGC4,
AC005740.4, NDFIP1, RPS12P10, FGF1, ENSG00000285366, LOC105378209, PRELID2, SH3RF2, RNA5SP196, RN7SL791P, AC010251.1, STK32A, ENSG00000250343, DPYSL3, JAKMIP2-AS1, MARCOL, HMGN1P16, ENSG00000249834, ENSG00000230551, MIR378A, ENSG00000286331, ATP6V1G1P5, AC011374.1, SPARC, RN7SKP232,
HAND1, HAVCR1, NIPAL4, ENSG00000285868, ADAM19-AS1, ENSG00000253630, LOC124901122, EBF1, LOC124900203, AC008703.1, ADRA1B, LINC01847, ENSG00000280776, ENSG00000253236, TENM2, ENSG00000254042, ENSG00000248222, ENSG00000279752, FOXI1, ENSG00000253213, LOC124900201, DUSP1, AC008429.3, SNORA74B, RNA5SP200,
AC008663.3, AC008413.2, DRD1, ARL10, AC146507.3, F12, PDLIM7, PHYKPL, RN7SL646P, AC113348.3, AACSP1, ENSG00000274813, ENSG00000290043, ENSG00000278965, MAPK9, GFPT2, ENSG00000250900, ENSG00000285578, MARK2P18, AL033381.2, LINC01622, FOXQ1, ENSG00000261730, ENSG00000280916, ENSG00000236086,
AL031768.1, LOC124906551, NQO2, NQO2-AS1, ENSG00000216657, RNA5SP202, AL034376.2, FARS2-AS1, MIR7853, MIR5683, ENSG00000287497, ENSG00000219986, AL355336.1, RPS3P4, DSP, BMP6, MIR5689HG, AL357518.1, HIVEP1, SUMO2P12, ENSG00000286316, ENSG00000271888, ENSG00000287626, MYLIP, ATXN1,
ENSG00000229931, ENSG00000286631, NHLRC1, ENSG00000289097, DDX18P3, ENSG00000233848, ENSG00000287404, ENSG00000286954, AL160400.1, ASS1P1, ENSG00000217805, H2BC1, H2AC1, ENSG00000242387, H1-1, H4C2, ENSG00000234816, H2BC3, H3C3, H1-4, ENSG00000289117, ENSG00000291338, ENSG00000216331, H3C4, RPS10P1,
H2AC9P, H2AC10P, H3C8, H2BC10, ENSG00000290789, H3C10, H1-5, H3C11, OR2W2P, ENSG00000291008, ZKSCAN8, ZSCAN23, ENSG00000204709, OR2J3, HLA-H, ENSG00000230521, ENSG00000227262, HLA-K, DDX39BP2, HLA-J, ENSG00000237669, TRIM39-RPP21, ENSG00000229068, C6orf136, FLOT1,
ENSG00000272273, MUCL3, ENSG00000204528, ENSG00000255899, RNU6-283P, LTB, ENSG00000227198, LY6G6F, LY6G6F-LY6G6D, ZBTB12, CFB, ENSG00000225914, HLA-DOB, HLA-DOA, HLA-DPB1, UQCC2, SMIM29, LOC124900228, MIR5690, CLPSL1, PNPLA1, RAB44, ENSG00000229559, RN7SL285P, RNVU1-33,
GLO1, ANKRD18EP, KCNK5, AL359475.1, LRFN2, ENSG00000237947, UNC5CL, TREM2, ENSG00000225690, ENSG00000280371, LINC01276, AL365205.4, ENSG00000124593, USP49, RNU6-761P, MRPS10, PTCRA, ENSG00000231113, ENSG00000288564, ENSG00000272170, PTK7, DNPH1, SLC22A7, ENSG00000220614, LRRC73,
ENSG00000203362, RSPH9, LOC105375070, ENSG00000183239, ENSG00000272442, DRC5, RUNX2, ENSG00000271857, ENPP5, ENSG00000216813, ADGRF4, ENSG00000216835, GLYATL3, ENSG00000279127, CRISP3, CRISP1, AL135908.1, TFAP2D, ENSG00000289276, ENSG00000270382, LOC128031835, RNU6-464P, ENSG00000219163, RPL17P26, BAG2,
LOC100128610, ENSG00000262651, ZC3H11C, AL606923.2, ENSG00000230910, B3GAT2, LOC124901508, LINC00472, OOEP-AS1, DDX43, CD109, CD109-AS1, RNU1-34P, LOC105377862, IRAK1BP1, ENSG00000218029, AL451064.1, ENSG00000279659, AL122017.1, RNA5SP210, AL078599.2, LINC02542, PRSS35, ENSG00000237874, MRAP2,
RNU6-444P, ENSG00000217653, ENSG00000287789, ENSG00000218730, BACH2, ENSG00000220370, FUT9, FUT9-DT, KLHL32, FAXC, GRIK2, ENSG00000218173, HACE1, ENSG00000271099, ENSG00000200198, AL022067.1, AL356859.1, RNU6-527P, NR2E1, ENSG00000233511, ZBTB24, ZBTB24-DT, LOC105377940, ENSG00000217041, FCF1P5,
CCN6, ENSG00000237234, ENSG00000216663, AL138830.1, TSPYL4, TSPYL1, RN7SKP51, ROS1, AL132671.1, ENSG00000218233, NUS1, ENSG00000289372, ENSG00000275339, HEY2, RSPO3, RPL5P18, RPL17P23, PTPRK, ENSG00000289190, ENSG00000290067, CCN2, EEF1A1P36, MOXD1, CT69, MYB,
ENSG00000220660, NDUFS5P1, IL22RA2, ENSG00000226004, MIR4465, ENSG00000217495, PHACTR2-AS1, ENSG00000280148, ENSG00000270890, ZC2HC1B, ENSG00000288836, ENSG00000289850, ENSG00000217612, ENSG00000288551, ADGB-DT, SAMD5, AL033504.1, LOC124901426, FABP12P1, AL078581.4, LOC124901526, NUP43, ENSG00000216621, ULBP2, ULBP3,
AL450344.2, AKAP12, AL078582.2, LINC02840, ENSG00000220745, AL590867.1, RNA5SP225, RNU6-824P, MIR1273C, TIAM2, ENSG00000289830, MIR4466, SYNJ2-IT1, AL139330.1, AL360169.2, EZR-AS1, ENSG00000213076, ENSG00000226032, PNLDC1, SLC22A3, LPAL2, MAP3K4, MAP3K4-AS1, AL445307.1, AL137005.1,
Z97205.2, LINC00602, AL627443.3, RNU6-153P, MPC1, ENSG00000261420, RAMACL, CEP43, Z94721.1, MIR3939, ENSG00000272980, Z94721.3, AL121935.1, AFDN, ENSG00000261039, THBS2, BX322234.2, AL354892.1, ENSG00000288829, AC093627.7, AC093627.3, PDGFA, SUN1, MICALL2, ENSG00000225981,
ELFN1-AS1, MAD1L1, ENSG00000287541, RADIL, ZNF890P, ENSG00000188365, AC093620.1, LINC02983, ENSG00000273084, MIR6874, ENSG00000235944, ENSG00000291099, SNORA80D, ANKRD61, EIF2AK1, ENSG00000244167, COL28A1, AC006042.1, ENSG00000235431, LOC317727, ENSG00000287799, TSPAN13, AGR2, AC003986.1, MACC1-AS1,
LOC101927769, DNAH11, CDCA7L, STEAP1B-AS1, SNHG26, HYCC1, KLHL7, ENSG00000230658, NUP42, AC005082.1, AC005082.2, ENSG00000231328, AC005100.1, AC091705.1, MIR148A, AC010719.1, LINC02860, HOXA7, HOXA11, HOXA11-AS, ENSG00000273961, ENSG00000276496, ENSG00000278334, EVX1-AS, ENSG00000236569,
ENSG00000174495, CPVL-AS2, ENSG00000237065, PRR15, ENSG00000223813, AC004691.1, LOC105375224, ENSG00000229358, FKBP9, RN7SL505P, TBX20, ENSG00000289335, LINC03013, AC007327.2, ENSG00000234457, AC007349.3, ENSG00000178503, GPR141BP, SFRP4, TRGJP, TARP, CFAP144P1, AC004837.2, GLI3, HECW1,
AC005537.1, OGDH, NACAD, LOC730338, SPMIP7, LOC124900241, SEC61G, SEC61G-DT, EGFR-AS1, LOC100129276, ENSG00000223475, ZNF713, ENSG00000249773, ZNF727, ENSG00000285544, ZNF107, BNIP3P11, ENSG00000239985, CCT6A3P, TPST1, ENSG00000179342, ENSG00000271064, CT66, PMS2P7, STAG3L3,
TBL2, VPS37D, ELN, ENSG00000277072, ENSG00000289346, ENSG00000290833, CCL26, ENSG00000280388, FDPSP7, ENSG00000289996, EIF4EP4, ENSG00000228711, CROT, SRI, AC002069.2, ENSG00000270812, STEAP2-AS1, FAM237B, AC002458.1, PTP4A1P3, LINC02932, LRRD1, AC007566.1, AC000065.1, TFPI2,
GNG11, AC003092.1, COL1A2, AC005021.1, ENSG00000223402, MYH16, CYP3A43, LOC100128334, ENSG00000292277, CASTOR3P, MIR6840, AC005071.1, NYAP1, AC092849.3, EPO, EPHB4, ACHE, RPSAP46, MYL10, ENSG00000279724, RASA4, DPY19L2P2, SLC26A5-AS1, ORC5, RPL36P12,
PUS7, RN7SKP187, ENSG00000180019, ENSG00000182965, ENSG00000223646, ENSG00000279288, LINC01392, MET, AC106873.1, ENSG00000278526, ENSG00000289578, FEZF1, FEZF1-AS1, ENSG00000289345, ASB15, ASB15-AS1, GPR37, AC000372.1, ENSG00000289434, AC018635.2, LOC100418961, HILPDA, HILPDA-AS1, ENSG00000273184, ENSG00000242588,
ENSG00000273270, AC018638.7, ENSG00000241573, TSPAN33, RNU1-72P, SMKR1, ENSG00000278055, MESTIT1, AC016831.6, LOC100133252, AC058791.1, AC008154.1, AKR1B1, ENSG00000289175, SLC13A4, AC015987.1, LOC105375523, RPL18P5, ENSG00000234352, LOC107986749, RPS17P12, ENSG00000270512, ADCK2, ENSG00000289788, TMEM178B,
AC005692.1, ENSG00000239944, TRBV11-1, TRBV6-6, TRBV6-8, TRBV12-3, TRBV15, AC244472.1, TRBJ1-5, TRBJ1-6, TAS2R39, MIR6892, ENSG00000176510, OR2Q1P, TPK1, RN7SL569P, ENSG00000239719, LOC155060, ACTR3C, LRRC61, ENSG00000188707, ENSG00000213205, AOC1, LOC128092247, AC010973.2,
TMUB1, ASB10, ENSG00000272661, CRYGN, ENSG00000236408, HTR5A, INSIG1, INSIG1-DT, LOC105375594, EN2-DT, AC008060.2, ENSG00000270584, UBE3C, ESYT2, VIPR2, ENSG00000254265, AC100810.3, LINC03021, ENSG00000278256, MIR8055, LOC124901872, AF233439.2, AC114550.3, LOC105379224, MFHAS1,
LOC124900259, ENSG00000233609, LOC105379230, MIR124-1HG, LOC100420053, SOX7-AS1, AF131215.4, GATA4, ENSG00000250794, LOC729732, ENSG00000284613, TRMT9B, AC084838.1, SGCZ, TUSC3, SLC7A2, MTUS1-DT, AC124242.3, NAT2, ENSG00000283402, ENSG00000253335, AC068880.3, AC068880.2, LZTS1, LINC02153,
GFRA2, FGF17, HR, HRURF, LGI3, AC105206.1, ENSG00000254272, AC105046.2, ENTPD4, ENSG00000253390, SINHCAFP3, NKX3-1, NKX2-6, AC012574.1, STC1, AC009623.2, PNMA2, ADRA1A, CHRNA2, SCARA3, ENSG00000253567, FZD3, AC108449.1, AC131254.2, AC044849.1,
TUBBP1, TEX15, ENSG00000253961, NRG1-IT3, ENSG00000253569, AF279873.3, AC092818.1, LINC01605, RNU6-607P, ADGRA2, ENSG00000285880, AC087362.1, AC016813.1, AC022733.2, SFRP1, AC009630.4, LOC124900271, ENSG00000271938, AC103724.3, RN7SL806P, ENSG00000254198, ENSG00000253312, AC024451.4, ENSG00000287959, UBE2V2,
ENSG00000289275, LOC101929268, AC090155.1, AC103769.1, AC064807.2, NPBWR1, LOC100419615, ENSG00000274310, ENSG00000253114, AC084834.1, XKR4, SBF1P1, AC018607.1, LOC100419616, RNA5SP266, LOC286177, LOC101929488, FAM110B, ENSG00000288041, CYP7A1, RNU4-50P, ENSG00000253711, NARS1P2, SRPK2P1, BHLHE22,
LINC01299, ENSG00000285655, C8orf44, CSPP1, COPS5, AC021321.2, AC022874.1, C8orf34, C8orf34-AS1, PRDM14, NCOA2, ENSG00000287230, AC104012.1, ENSG00000253226, STAU2-AS1, MIR5681A, MIR5681B, MIR2052, TPD52, RN7SL107P, ZNF704, AC022778.1, AC079209.2, PMP2, FABP9,
FABP12, DPPA3P9, CA2, ENSG00000253549, PSKH2, WWP1, NTAN1P2, AC090578.3, RPSAP74, CALB1, AF181450.1, LOC105375638, FLJ46284, AC120053.1, ENSG00000275386, ENSG00000253528, MIR3150BHG, MIR3150A, MIR3150B, ENSG00000254079, SDC2, RPS2P33, ENSG00000278914, KCNS2, AP003355.2,
RNU6-748P, ENSG00000253180, MIR599, MIR875, RGS22, LOC124901990, SNX31, LOC105375671, AC027373.1, RNU7-67P, AC025370.1, AC025370.2, ENSG00000266289, ENSG00000288945, ENSG00000253997, ENSG00000251003, AC022360.2, AARD, EXT1, COLEC10, ENSG00000244642, DEPTOR, ZHX2, ENSG00000272384, LOC124902101,
ENSG00000253227, AC084083.1, ENSG00000229140, GSDMC, ENSG00000253507, DPPA3P7, ENSG00000283197, LOC124900268, ENSG00000278454, MIR30B, ENSG00000253288, ENSG00000280035, MROH5, LOC124902031, ENSG00000247317, AC067930.3, LOC100310756, GFUS, ENSG00000204791, OPLAH, CYC1, TSSK5P, TMEM276-ZFTRAF1, AF235103.3, DMRT3,
AL358976.2, AL353614.1, GPS2P1, ENSG00000234534, INSL4, AL136980.1, ENSG00000228132, ENSG00000288042, ENSG00000230365, LURAP1L, ENSG00000214121, LINC00583, CDCA4P1, FREM1, AL512643.2, RNU6-559P, ENSG00000213362, AL450003.1, SAMM50P1, MIR3152, RNU6-264P, ENSG00000231909, RNU4-26P, ENSG00000225027, IFNWP9,
IFNWP18, IFNWP5, IFNA5, IFNWP19, ENSG00000244230, AL359922.2, DMRTA1, AL357614.1, AL445623.1, LOC101929563, NOP56P2, ENSG00000222693, AL451137.2, RNA5SP280, ENSG00000280683, RNA5SP281, TOPORS, ENSG00000288684, AL157884.2, BOLA3P4, CYP4F26P, PTENP1, PTENP1-AS, AL356489.2, TRBV29OR9-2,
SNORD121B, TUBB4BP2, RN7SKP24, GALT, ENSG00000258728, GLULP4, DNAJB5, DNAJB5-DT, LOC100420114, ENSG00000279083, ATP8B5P, NPR2, SPAAR, AL513165.1, FRMPD1, ENSG00000232454, IGFBPL1, ENSG00000229707, ENSG00000278077, ENSG00000288225, ENSG00000184523, AL512625.2, ENSG00000223602, ENSG00000273668, ZNF658,
PGM5, ENTREP1, KLF9, ALDH1A1, ANXA1, ENSG00000224825, ENSG00000234644, GNA14, CEP78, ENSG00000289440, GKAP1, LOC124900638, LOC105376121, AL353743.2, KIF27P2, GAS1, GAS1RR, DAPK1, DAPK1-IT1, CTSL, ENSG00000287750, LOC124902204, MIR3153, LOC101927847, AL162585.1,
ENSG00000229694, LOC105379829, AL158071.4, LINC00484, ENSG00000290645, ASPN, AL157827.2, CARD19, NINJ1, MIRLET7D, SLC71A2, AL354893.2, RNU2-46P, ENSG00000237212, LOC158434, RNU6-1160P, MIR1302-8, AL162385.2, PTCSC2, GALNT12, ENSG00000229338, RNA5SP290, STX17, AL358937.1, ENSG00000234709,
TMEM246-AS1, LINC00587, ENSG00000242111, OR13C1P, ENSG00000290765, ENSG00000279609, ENSG00000228948, PPIAP88, RPL36AP35, MIR3927, ENSG00000250068, HDHD3, WHRN, TMEM268, TEX48, ENSG00000230284, TRIM32, ASTN2, ENSG00000289736, BRINP1, MEGF9, LHX6, AL359636.2, AL162724.1, ENSG00000236643,
NR6A1, WDR38, RN7SL30P, ENSG00000214761, PBX3, LMX1B-DT, AL161731.1, ZBTB43, ZBTB34, RALGPS1, AL162426.1, MIR3911, MIR4672, AK1, TMSB4XP4, CERCAM, PKN3, ENDOG, SH3GLB2, IER5L, ENSG00000234789, PRRX2, AIF1L, AL157938.4, UCK1,
GTF3C4, DDX31, SNORD36B, SNORD24, MYMK, LOC100130548, ENSG00000271525, RXRA, FCN1, LINC02907, SOCS5P2, PPP1R26, LOC101928525, GLT6D1, QSOX2, INPP5E, NALT1, MIR4674, LINC01451, DIPK1B, ENSG00000204003, LCN6, ENSG00000272679, LCNL1, ENSG00000148362,
ANAPC2, RNF229, STPG3-AS1, BX255925.1, BX255925.4, NSMF, MRPL41, DPH7, ENSG00000233998, MT-TV, MT-RNR2, MT-CO2, MT-ATP6, MT-TS1, MT-TD, MT-TK, MT-ATP8, MT-TT, MT-TP, AL672277.1, GYG2, ENSG00000228550, ANOS1, AC003685.1, FAM9B,
ENSG00000282306, ENSG00000282501, CLCN4, RNU6-800P, ENSG00000278218, MRPL35P4, EGFL6, GPM6B, GLRA2, ASB9, PIR, ENSG00000226536, TXLNG, ENSG00000222736, SCML1, SCML2, EIF1AX, RNU6-266P, CXorf58, APOO, PDK3, VENTXP1, ENSG00000228933, ENSG00000178556, DMD,
AL592156.2, ENSG00000289127, ENSG00000289068, AL592164.1, ENSG00000289570, LINC03099, ENSG00000235685, RNA5SP502, ENSG00000217624, GPR34, ENSG00000228847, NDP, AC136489.1, DIPK2B, ENSG00000231566, ENSG00000288759, TIMP1, MIR4769, SYN1, SLC38A5, PORCN, PORCN-DT, GLOD5, PRAF2, PLP2,
PAGE4, AL158055.1, AC233976.1, ZXDA, ZC4H2, RNU6-394P, AR, EFNB1, MIR676, GDPD2, DLG3-AS1, MED12, GJB1, ITGB1BP2, ENSG00000224208, ENSG00000229601, INGX, GCNA, ENSG00000277577, ENSG00000291306, XIST, ENSG00000226515, SLC16A2, ZDHHC15, MAGEE1
